SLC1A5 (Homo sapiens): relations recorded in MSigDB transcription factor motif sets

SLC1A5 has its expression controlled by ETS2; JUN; SPI1; STAT5B; STAT6.